Gene list: PMC8903835-elife-71094-supp1.xlsx-DE Genes UP-Genes
Species: Homo sapiens
Database: Enrichr library Rummagene signatures
Study: PMC8903835
Set type: gene sets mined from supplementary tables of open-access papers
Resource: https://rummagene.com/

Labelled up (284):
AAK1, ABCG1, ACVR1C, ACVR2B, ADAM32, ADGRA3, ADGRG3, ADRA2B, AGO3, AHDC1, ANKRD33B, ANKRD52, AOC2, AP1S3, ARHGAP35, ARHGAP5, ARRDC4, ASH1L, ATXN1L, BACH2, BCL7A, BEND3, BLOC1S3, BPTF, CAMK4,
CASTOR2, CASTOR3P, CBL, CBX6, CBX8, CCDC17, CCSAP, CCSER1, CDK12, CELSR2, CELSR3, CFAP161, CHRNA5, CHST3, CHST5, CHST6, CLCN2, CLSTN2, CMTM4, CNR1, COL12A1, CPEB4, CREB5, CREBBP, CRKL,
CTH, CYB5D1, CYP24A1, DCAF4, DCAF4L1, DCAF4L2, DCLRE1B, DENND2A, DHDH, DNMBP, DPF2, DUSP6, EEIG1, EFL1, ENDOU, EP300, EPHB3, ESYT3, EXOC8, EXPH5, EXTL3, FAM186B, FBP1, FBXW10, FBXW10B,
FKBPL, FMN1, FNIP2, FOXK1, FOXO3, GAB1, GALNT10, GALNT3, GAN, GARIN1A, GDF9, GLI3, GNA12, GNB1L, GPR153, GPR75, GTF3C4, HECTD4, HIPK2, HIVEP1, HIVEP2, HMBOX1, HOXB9, HS6ST1, HSPA4L,
ICAM4, ICAM5, IL16, IQCC, IRF2BP1, IRF2BPL, ISL1, JMY, KANSL1L, KBTBD8, KCNA3, KCNH5, KCNK5, KHDRBS3, KIAA0513, KIAA1958, KIF1B, KIRREL1, KLF7, KLHL11, KLHL15, KLHL24, KLHL28, KMT2C, KMT2D,
LBH, LCOR, LONRF2, LRRC58, LSMEM2, LTA, MAP3K21, MARK1, MARK2, MBP, MED12L, MEX3B, MEX3C, MEX3D, MGAT3, MGAT5, MICAL3, MIER3, MLLT11, MMP9, MOB1B, MSL2, MTCL2, MTMR11, MYCBP2,
NBEAL1, NEB, NECTIN1, NEO1, NF2, NFAT5, NHSL3, NKD1, NKRF, NLGN1, NRXN3, NSD1, OCLN, OPHN1, OTUD3, OTUD7B, OTULIN, PAK3, PBX3, PCDH11X, PCDH11Y, PCDH19, PCLO, PDE4D, PDLIM2,
PDP2, PDXP, PGBD5, PGM2L1, PHLPP1, PHLPP2, PLAG1, POMK, PON3, PPARA, PRDM11, PRDM4, PRKCG, PROX1, PRTG, PYGM, QSER1, RAB11FIP1, RAB11FIP5, RAB30, RBAK, RBM15B, REL, REST, RFX3,
RHOF, RHOV, RHPN2, RHPN2P1, RNF24, RNF43, RORA, RSBN1, RYBP, SACK1B, SALL1, SAMD4A, SAMTOR, SCD, SCN4A, SERTAD2, SETBP1, SFT2D2, SH3PXD2B, SIPA1L1, SIX4, SLC25A51, SLC25A52, SLC2A12, SLC5A3,
SLC9A7, SMCR8, SNX31, SOCS6, SOCS7, SOX12, SOX4, SP4, SPRY4, SSH1, STK35, STON2, STOX2, SYDE2, TANC2, TAOK1, TBX20, TEF, TENT4B, TET3, TFCP2L1, TMPPE, TRIM36, TRIM63, TRPS1,
TULP4, TXNRD1, UBQLNL, UBXN7, ULBP1, ULBP2, ULBP3, VCPIP1, WNK1, WNK3, XPO1, XYLT1, YOD1, ZBTB10, ZBTB16, ZBTB34, ZBTB41, ZBTB43, ZBTB44, ZC3H12C, ZC3H4, ZC3HAV1L, ZCCHC14, ZFP92, ZKSCAN2,
ZNF106, ZNF142, ZNF503, ZNF609, ZNF652, ZNF704, ZSWIM3, ZXDA, ZXDB
